positive regulation of endothelial cell chemotaxis
Mus musculus, Gene Ontology annotations

Any process that activates or increases the frequency, rate or extent of endothelial cell chemotaxis.

Identifier: GO:2001028
Parent terms: is a positive regulation of endothelial cell migration; is a positive regulation of chemotaxis; is a regulation of endothelial cell chemotaxis
Regulates: positively regulates endothelial cell chemotaxis
Child terms with annotated genes: positive regulation of endothelial cell chemotaxis by VEGF-activated vascular endothelial growth factor receptor signaling pathway (1); positive regulation of endothelial cell chemotaxis to fibroblast growth factor (3)
Aspect: biological process
Evidence codes: IC inferred by curator; IDA direct assay; IEA electronic annotation; ISO sequence orthology; ISS sequence or structural similarity

Genes annotated directly (3):
- Met (met proto-oncogene, receptor tyrosine kinase): involved in, ISS; ISO
- Sema5a (sema domain, seven thrombospondin repeats (type 1 and type 1-like), transmembrane domain (TM) and short cytoplasmic domain, (semaphorin) 5A): involved in, IDA PMID:19850054
- Snai2 (snail family zinc finger 2): involved in, IC PMID:18663143

Genes annotated directly: involved in, IEA; ISO (8):
- Fgf2 (fibroblast growth factor 2)
- Hspb1 (heat shock protein family B (small) member 1)
- Kdr (kinase insert domain protein receptor)
- Lgmn (legumain)
- Prkd1 (protein kinase D1)
- Prkd2 (protein kinase D2)
- Tmsb4x (thymosin, beta 4, X chromosome)
- Vegfa (vascular endothelial growth factor A)

Genes annotated directly: involved in, ISO (4):
Shh, P2rx4, Fgfr1, Smoc2

Further genes annotated to more specific terms (2):
Fgf16, Fgf18
